high-affinity oligopeptide transmembrane transporter activity
Rattus norvegicus, Gene Ontology annotations

Enables the transfer of oligopeptide from one side of a membrane to the other. In high-affinity transport the transporter is able to bind the solute even if it is only present at very low concentrations. Oligopeptides are molecules that contain a small number (2 to 20) of amino-acid residues connected by peptide linkages.

Identifier: GO:0015334
Synonyms: high affinity oligopeptide transporter activity
Parent terms: is a oligopeptide transmembrane transporter activity
Aspect: molecular function
Evidence codes: ISO sequence orthology

Genes annotated directly (1):
- Slc15a2 (solute carrier family 15 member 2): enables, ISO
